# activation of meiosis

Organism: Macaca mulatta
Source: Gene Ontology annotations
Aspect: biological process
Evidence codes: IBA biological aspect of ancestor; IEA electronic annotation

Any process that starts the inactive process of meiosis.

Genes annotated directly (1):
- STRA8 (stimulated by retinoic acid 8): involved in, IBA; IEA

Further genes annotated to more specific terms (2):
PLCB1, NPR2

Identifier: GO:0090427
Parent terms: is a positive regulation of meiotic nuclear division
Child terms with annotated genes: activation of meiosis involved in egg activation (2)
